# thiamine-responsive megaloblastic anemia syndrome

Organism: Mus musculus
Source: Rat Genome Database disease ontology annotations
Evidence codes: IAGP association of genotype and phenotype; ISO sequence orthology

A syndrome that is characterized by megaloblastic anemia, non-type I diabetes mellitus, and sensorineural deafness where the anemia and sometimes diabetes is repsonsive to high doses of thiamine, and that has material basis in homozygous mutation in the solute carrier family 19 member 2 (SLC19A2) gene on chromosome 1q24.

Genes annotated directly (1):
- Slc19a2 (solute carrier family 19 (thiamine transporter), member 2): IAGP from MouseDO; ISO from CTD; ISO from OMIM; 1 more

Identifier: DOID:0090117
Synonyms: Abboud syndrome; Rogers syndrome; SLC19A2-RELATED CONDITION; thiamine metabolism dysfunction syndrome 1; thiamine metabolism dysfunction syndrome 1 (megaloblastic anemia, diabetes mellitus, and deafness type); thiamine-responsive anaemia syndrome
Parent terms: is a autosomal recessive disease; is a thiamine deficiency disease; is a sensorineural hearing loss; is a megaloblastic anemia; is a syndrome; is a diabetes mellitus
